Organism: Homo sapiens
Source: Harmonizome dataset DisGeNET Gene-Disease Associations
Set type: disease
Association: gene-disease associations curated from genetic association studies
Measurement: genetic association by data aggregation from genome-wide association and other genetic association studies

Genes (2):
CHSY1, RAB23

Set: Complete Duplication Of Proximal Phalanx Of The Thumb
Complete duplication of the proximal phalanx of the thumb. On x-ray two separate bones appear side to side. In contrast to the proximal phalanges of the digits 2-5, the proximal phalanx of the thumb is embryologically equivalent to the middle phalanges of the other digits, whereas the first metacarpal is embryologically of phalangeal origin and as such equivalent to the proximal phalanges of the other digits. (Human Phenotype Ontology, HP_0009608)
Link: https://www.disgenet.org/browser/0/1/0/C4024273
